# SPONDYLOEPIMETAPHYSEAL DYSPLASIA

Organism: Homo sapiens
Source: Enrichr library ClinVar 2025
Set type: genes associated with a disease
Resource: https://www.ncbi.nlm.nih.gov/clinvar/

Genes (16):
DDR2 MATN3 SIK3 B3GALT6 DDRGK1 TRPV4 FN1 UFSP2 NANS KIF22 AIFM1 COL2A1 PAPSS2 ACAN MMP13 MRPL13
